Gene list: PMC4893630-srep27357-s3.xls-GO BP Up Regulated A2-Unnamed 8
Species: Homo sapiens
Database: Enrichr library Rummagene signatures
Study: PMC4893630
Set type: gene sets mined from supplementary tables of open-access papers
Resource: https://rummagene.com/

Labelled up (24):
A1CF, BMPR1B, CKM, CLDN19, CUBN, DPP4, DUOX1, FKTN, HS3ST3B1, KITLG, LHX4, LY6E, NEUROD4, PIM3, PKD1L1, POLRMT, SCN2B, SELP, SEMA3C, SLC11A2, TNFSF13, TNNC1, TSC2, TTN
